neuroepithelial cell
Danio rerio, Alliance of Genome Resources curated wild-type expression

Identifier: ZFA:0009306
Synonyms: neuroepithelial cells
Parent terms: is a anatomical entity; is a cell
Aspect: zebrafish anatomy

Genes expressed here (22):
- lin7c (lin-7 cell polarity scaffold C): (Segmentation:20-25 somites, immunohistochemistry) PMID:19759292; (Segmentation:5-9 somites, immunohistochemistry) PMID:19759292
- lmo4la (LIM domain only 4-like a): (Pharyngula:High-pec, RNA in situ) PMID:14516683
- cldn5a (claudin 5a): (Segmentation:14-19 somites, RNA in situ) PMID:28771527; (Pharyngula:Prim-5, RNA in situ) PMID:28771527
- hmox1a (heme oxygenase 1a): (Larval:Day 4, immunohistochemistry) PMID:27581810
- chaf1a (chromatin assembly factor 1, subunit A (p150)): (Segmentation:14-19 somites, RNA in situ) PMID:34365742
- tjp1a (tight junction protein 1a): (Segmentation:20-25 somites, immunohistochemistry) PMID:19759292; (Segmentation:5-9 somites, immunohistochemistry) PMID:19759292
- col15a1b (collagen, type XV, alpha 1b): (Segmentation:1-4 somites, RNA in situ) PMID:20549708
- pard3ab (par-3 family cell polarity regulator alpha, b): (Pharyngula:Prim-15, immunohistochemistry) PMID:15081374
- slitrk3a (SLIT and NTRK-like family, member 3a): (Hatching:Long-pec, RNA in situ) PMID:24123428
- prkcz (protein kinase C, zeta): (Segmentation:5-9 somites, immunohistochemistry) PMID:21185191
- neurod1 (neuronal differentiation 1): (Larval:Protruding-mouth, RNA in situ) PMID:19946145
- dcc (DCC netrin 1 receptor): (Segmentation:14-19 somites, RNA in situ) PMID:11677060
- slitrk3b (SLIT and NTRK-like family, member 3b): (Larval:Protruding-mouth, RNA in situ) PMID:24123428
- prickle1b (prickle homolog 1b): (Pharyngula:Prim-5, RNA in situ) PMID:30721665
- prickle1a (prickle homolog 1a): (Pharyngula:Prim-5, RNA in situ) PMID:30721665
- crx (cone-rod homeobox): (Larval:Protruding-mouth, RNA in situ) PMID:19946145
- bmp7b (bone morphogenetic protein 7b): (Segmentation:14-19 somites, RNA in situ) PMID:18602348
- pkp2 (plakophilin 2): (Pharyngula:Prim-5, RNA in situ) PMID:18164260
- crestin (crestin): (Segmentation:14-19 somites, RNA in situ) PMID:34365742
- phox2bb (paired like homeobox 2Bb): (Pharyngula:Prim-5, immunohistochemistry) PMID:22473338; (Pharyngula:Prim-15, immunohistochemistry) PMID:22473338
- slitrk2 (SLIT and NTRK-like family, member 2): (Hatching:Long-pec, RNA in situ) PMID:24123428; (Larval:Protruding-mouth, RNA in situ) PMID:24123428
- olig4 (oligodendrocyte transcription factor 4): (Hatching:Long-pec, RNA in situ) PMID:22473338
